# GOBP_RESPONSE_TO_TYPE_II_INTERFERON

Organism: Homo sapiens
Source: MSigDB 2026.2.Hs, GO biological process

response to type II interferon

Members (108):
- RAF1 (Raf-1 proto-oncogene, serine/threonine kinase)
- CASP1 (caspase 1)
- PTPN2 (protein tyrosine phosphatase non-receptor type 2)
- IRF1 (interferon regulatory factor 1)
- AQP4 (aquaporin 4)
- ZNF697 (zinc finger protein 697)
- CLDN1 (claudin 1)
- GAPDH (glyceraldehyde-3-phosphate dehydrogenase)
- ADAMTS13 (ADAM metallopeptidase with thrombospondin type 1 motif 13)
- STAT1 (signal transducer and activator of transcription 1)
- GBP5 (guanylate binding protein 5)
- SYNCRIP (synaptotagmin binding cytoplasmic RNA interacting protein)
- IL23R (interleukin 23 receptor)
- PSMA1 (proteasome 20S subunit alpha 1)
- PSMB9 (proteasome 20S subunit beta 9)
- CDC37 (cell division cycle 37, HSP90 cochaperone)
- JAK2 (Janus kinase 2)
- PSMA6 (proteasome 20S subunit alpha 6)
- CD58 (CD58 molecule)
- ACOD1 (aconitate decarboxylase 1)
- EPRS1 (glutamyl-prolyl-tRNA synthetase 1)
- IFITM3 (interferon induced transmembrane protein 3)
- PSMA5 (proteasome 20S subunit alpha 5)
- CCL3 (C-C motif chemokine ligand 3)
- PSMA4 (proteasome 20S subunit alpha 4)
- FCAR (Fc alpha receptor)
- SHFL (shiftless antiviral inhibitor of ribosomal frameshifting)
- TNF (tumor necrosis factor)
- SLC22A5 (solute carrier family 22 member 5)
- CIITA (class II major histocompatibility complex transactivator)
- CXCL16 (C-X-C motif chemokine ligand 16)
- PDE12 (phosphodiesterase 12)
- RPS6KB1 (ribosomal protein S6 kinase B1)
- DAPK1 (death associated protein kinase 1)
- AIF1 (allograft inflammatory factor 1)
- IL12RB1 (interleukin 12 receptor subunit beta 1)
- BST2 (bone marrow stromal cell antigen 2)
- KYNU (kynureninase)
- MEFV (MEFV innate immunity regulator, pyrin)
- CITED1 (Cbp/p300 interacting transactivator with ED-rich tail 1)
- TLR2 (toll like receptor 2)
- TLR4 (toll like receptor 4)
- PSMA2 (proteasome 20S subunit alpha 2)
- SLC30A8 (solute carrier family 30 member 8)
- HCK (HCK proto-oncogene, Src family tyrosine kinase)
- PSMB2 (proteasome 20S subunit beta 2)
- CYP27B1 (cytochrome P450 family 27 subfamily B member 1)
- TRIM21 (tripartite motif containing 21)
- CCL5 (C-C motif chemokine ligand 5)
- TXK (TXK tyrosine kinase)
- PPARG (peroxisome proliferator activated receptor gamma)
- PSMB1 (proteasome 20S subunit beta 1)
- TP53 (tumor protein p53)
- PSMB8 (proteasome 20S subunit beta 8)
- CD200 (CD200 molecule)
- SEC61A1 (SEC61 translocon subunit alpha 1)
- NR1H3 (nuclear receptor subfamily 1 group H member 3)
- PSMA7 (proteasome 20S subunit alpha 7)
- OTOP1 (otopetrin 1)
- SIRPA (signal regulatory protein alpha)
- NR1H2 (nuclear receptor subfamily 1 group H member 2)
- SP100 (SP100 nuclear body protein)
- SLC26A6 (solute carrier family 26 member 6)
- TYK2 (tyrosine kinase 2)
- PSMA3 (proteasome 20S subunit alpha 3)
- IFNG (interferon gamma)
- JAK1 (Janus kinase 1)
- PSMB4 (proteasome 20S subunit beta 4)
- PARP9 (poly(ADP-ribose) polymerase family member 9)
- IFNGR1 (interferon gamma receptor 1)
- HLA-DPA1 (major histocompatibility complex, class II, DP alpha 1)
- UBD (ubiquitin like modifier D)
- GBP4 (guanylate binding protein 4)
- IRF8 (interferon regulatory factor 8)
- IRGM (immunity related GTPase M)
- EDN1 (endothelin 1)
- LGALS9 (galectin 9)
- DNAJA3 (DnaJ heat shock protein family (Hsp40) member A3)
- FASLG (Fas ligand)
- NUB1 (negative regulator of ubiquitin like proteins 1)
- ASS1 (argininosuccinate synthase 1)
- ARG1 (arginase 1)
- CAMK2A (calcium/calmodulin dependent protein kinase II alpha)
- PSMB10 (proteasome 20S subunit beta 10)
- GBP1 (guanylate binding protein 1)
- CD74 (CD74 molecule)
- GBP3 (guanylate binding protein 3)
- WNT5A (Wnt family member 5A)
- IFNGR2 (interferon gamma receptor 2)
- GBP6 (guanylate binding protein family member 6)
- SNCA (synuclein alpha)
- PARP14 (poly(ADP-ribose) polymerase family member 14)
- DAPK3 (death associated protein kinase 3)
- CD47 (CD47 molecule)
- GBP2 (guanylate binding protein 2)
- GBP7 (guanylate binding protein 7)
- GCH1 (GTP cyclohydrolase 1)
- PSMB3 (proteasome 20S subunit beta 3)
- IFITM1 (interferon induced transmembrane protein 1)
- CCL2 (C-C motif chemokine ligand 2)
- IFITM2 (interferon induced transmembrane protein 2)
- SLC11A1 (solute carrier family 11 member 1)
- PIM1 (Pim-1 proto-oncogene, serine/threonine kinase)
- CRIPTO (cripto, EGF-CFC family member)
- CALCOCO2 (calcium binding and coiled-coil domain 2)
- RPL13A (ribosomal protein L13a)
- NLRC5 (NLR family CARD domain containing 5)
- CALM1 (calmodulin 1)

Exact source: GO:0034341
